GO term: cardioblast anterior-lateral migration
Species: Mus musculus
Database: Gene Ontology annotations
Description: The orderly movement of a cardioblast toward the head and laterally to form the heart field. A cardioblast is a cardiac precursor cell. It is a cell that has been committed to a cardiac fate, but will undergo more cell division rather than terminally differentiating.
Identifier: GO:0003259
Parent terms: is a cardioblast migration
Aspect: biological process
Evidence codes: IMP mutant phenotype

Genes annotated directly (1):
- Mesp1 (mesoderm posterior 1): involved in, IMP PMID:10393122
